PINOCEMBRIN
Homo sapiens, Probes & Drugs

Targets (5):
- HPD (4-hydroxyphenylpyruvate dioxygenase): biochemical pActivity 4.14
- CYP1B1 (cytochrome P450 family 1 subfamily B member 1): biochemical pActivity 5.78
- CYP1A2 (cytochrome P450 family 1 subfamily A member 2): biochemical pActivity 5.83
- CYP1A1 (cytochrome P450 family 1 subfamily A member 1): biochemical pActivity 5.1
- CYP19A1 (cytochrome P450 family 19 subfamily A member 1): biochemical pActivity 6.05; cellular pActivity 4.97
